Organism: Homo sapiens
Source: Human Phenotype Ontology gene annotations

Genes with this phenotype in their diseases (5):
- CD28 (CD28 molecule): immunodeficiency 123 with HPV-related verrucosis (OMIM:620901, 1/3)
- CD4 (CD4 molecule): immunodeficiency 79 (OMIM:619238, 1/1)
- FLT3LG (fms related receptor tyrosine kinase 3 ligand): immunodeficiency 125 (OMIM:620926, 3/3)
- ITPR3 (inositol 1,4,5-trisphosphate receptor type 3): immunodeficiency 133 (OMIM:621254, 1/1)
- RHOH (ras homolog family member H): epidermodysplasia verruciformis, susceptibility to, 4 (OMIM:618307, 2/2)

Phenotype: Disseminated cutaneous warts
Multiple skin warts located in multiple parts of the body, e.g., neck, trunks, and extremities.
Identifier: HP:0032215
Parent terms: is a Verrucae
